Organism: Caenorhabditis elegans
Source: WormBase anatomy annotations

Genes expressed here (6):
- egl-18 (Putative transcription factor egl-18): WBPaper00004833
- elt-6 (Transcription factor elt-6): WBPaper00004833
- hcp-3 (Histone H3-like centromeric protein hcp-3): uncertain, WBPaper00005281
- hlh-2 (Helix-loop-helix protein hlh-2): WBPaper00002826
- pes-1 (Forkhead box protein pes-1): WBPaper00040986; WBPaper00001926
- pha-4 (Defective pharyngeal development protein 4): WBPaper00040986; WBPaper00003134

Genes expressed here: WBPaper00040986 (36):
- alr-1 (Homeobox ARX homolog alr-1)
- aptf-4 (Transcription factor aptf-4)
- attf-2 (AT hook Transcription Factor family)
- B0310.2 (C2H2-type domain-containing protein;Putative zinc finger protein B0310.2)
- C50F7.5 (Basic proline-rich protein)
- ceh-21 (Homeobox protein ceh-21)
- die-1 (C2H2-type domain-containing protein)
- dpl-1 (Transcription factor dpl-1)
- eef-1A.1 (Elongation factor 1-alpha)
- egl-27 (Egg-laying defective protein 27;GATA-type domain-containing protein)
- F16B12.6 (DUF7747 domain-containing protein)
- fkh-4 (Forkhead box protein fkh-4)
- gadr-1 (pseudo)
- glp-1 (glp-1/Notch intracellular domain)
- hlh-3 (Helix-loop-helix protein 3)
- hmg-1.2 (High mobility group protein 1.2)
- isw-1 (Chromatin-remodeling complex ATPase chain isw-1)
- lin-13 (Zinc finger protein lin-13)
- lsy-27 (Zinc finger protein lsy-27)
- madf-10 (MADF domain-containing protein)
- mep-1 (MOG interacting and ectopic P-granules protein 1)
- mml-1 (BHLH domain-containing protein;Protein WBSCR14 homolog)
- moe-3 (CCCH-type zinc finger protein moe-3)
- myrf-2 (Myelin regulatory factor homolog 2, N-terminal)
- nfyb-1 (Nuclear transcription factor Y subunit nfyb-1)
- nhr-2 (Nuclear hormone receptor family member nhr-2)
- R144.3 (C2H2-type domain-containing protein)
- sdc-2 (Sex determination and dosage compensation protein sdc-2)
- sdz-28 (BTB domain-containing protein)
- sea-1 (T-box transcription factor 18)
- skr-8 (Skp1-related protein)
- sma-9 (Transcription factor sma-9)
- swsn-7 (ARID domain-containing protein;SWI/SNF chromatin remodeling complex subunit swsn-7)
- T22C8.3 (C2H2-type domain-containing protein)
- tbx-11 (Putative T-box protein 11)
- ZK185.1 (C2H2-type domain-containing protein;Coiled-coil domain-containing protein 52)

Structure: ABalpaaa
embryonic cell
Identifier: WBbt:0006557
Parent terms: is a embryonic cell
